GO term: synapse
Species: Bos taurus
Database: Gene Ontology annotations
Description: The junction between an axon of one neuron and a dendrite of another neuron, a muscle fiber or a glial cell. As the axon approaches the synapse it enlarges into a specialized structure, the presynaptic terminal bouton, which contains mitochondria and synaptic vesicles. At the tip of the terminal bouton is the presynaptic membrane; facing it, and separated from it by a minute cleft (the synaptic cleft) is a specialized area of membrane on the receiving cell, known as the postsynaptic membrane. In response to the arrival of nerve impulses, the presynaptic terminal bouton secretes molecules of neurotransmitters into the synaptic cleft. These diffuse across the cleft and transmit the signal to the postsynaptic membrane.
Identifier: GO:0045202
Synonyms: synaptic junction
Parent terms: is a cell junction
Child terms with annotated genes: neuromuscular junction (46); excitatory synapse (29); inhibitory synapse (6); synaptic membrane (280); ribbon synapse (10); Schaffer collateral - CA1 synapse (52); glycinergic synapse (5); dopaminergic synapse (7); presynapse (364); postsynapse (460); glutamatergic synapse (264); cholinergic synapse (9); GABA-ergic synapse (59); neuron to neuron synapse (218); serotonergic synapse (1); cerebellar Golgi cell to granule cell synapse (1); perforant pathway to dendrate granule cell synapse (1)
Aspect: cellular component
Further genes annotated only to more specific terms: 627
Evidence codes: IBA biological aspect of ancestor; IDA direct assay; IEA electronic annotation; ISS sequence or structural similarity

Genes annotated directly (5):
- CAPN5 (calpain 5): located in, IDA PMID:27152965; IEA
- GPC4 (glypican 4): is active in, IBA; IEA
- HAPLN1 (hyaluronan and proteoglycan link protein 1): is active in, IEA; IBA
- PTPRN (protein tyrosine phosphatase receptor type N): is active in, IBA | located in, ISS; IEA
- SLC6A4 (solute carrier family 6 member 4): is active in, IBA | located in, ISS; IEA

Genes annotated directly: located in, IEA (199):
CACNB4 MAPK8IP1 VGF ARR3 CADPS2 ASIC2 DOC2A FAM107A DRD3 DENND1A DGKI PICK1 RIMS1 DSCAML1 HTT RIMBP2 CNR2 CEP89 SLC9A5 DLG4 SEMA4B RAPSN PCDH15 SLC1A3 HTR1A
KPNA1 VAMP3 PPP1R9A SLC30A3 PRKCG SPHK1 KCNB1 SLC17A6 LY6H KIF1B EMB HTR5A STX1A SYN2 STON2 TSC22D4 HTR7 SLC6A2 TSC2 SORCS2 SLC8A1 DTNB RGS10 ENAH F2R
GABRB3 SLC17A8 CHN2 CRKL RIMS3 LAMB2 SLC8A3 ANXA9 SYT3 SARM1 VWC2L HTR1D GABRB2 RIC3 CPLX4 NETO1 CBLN2 VAMP7 SNAP23 CADM2 HTR6 SPTB SNAPIN EPS8 ARF1
SH3KBP1 OLFM3 RIMS2 SLC8A2 OLFM1 GRIK4 TRIM9 CADM1 IGSF9 CAMKV MAGI2 HRH1 HTR5B RASGRP2 HTR2B SYNDIG1 IL1RAPL2 DLGAP3 MYO5B PVALB HTR1F GNA11 LRFN3 PTPRC DOC2B
SLITRK1 SEPTIN11 GJD2 RPS6KB1 SLC6A5 CTBP2 BSN LAMA5 DVL1 SNAP25 VAMP2 PMCH FMR1 RTN4 OPRM1 GRIN2D GRM2 PTPRN2 UTRN ITGA5 UNC13B WHRN TRAPPC4 DSCAM FARP1
KCNA2 GSG1L STAC3 DLGAP4 OLFM2 PDZRN3 DOK7 ZDHHC5 TAAR8 PDLIM4 HIP1 SNAP47 NR3C1 LYNX1 ACHE AGRN UNC13A LOC100300059 A0AAA9SSP6 PPP1R9B GRIN2A VWC2 P2RX7 CRIPT GRIN3A
TOR1A PCLO SYP SLC17A7 NLGN2 MYRIP CADPS PTPRS SRGAP3 PHACTR1 C1QB VPS54 KCNAB2 KIF1A DNMBP ITSN1 SYT10 OPHN1 SEPTIN3 CAMK2A ROR2 SAMD4A GRID2 SRPX2 G3MZX4
ADORA2A CALB1 SPG11 LRRK2 MYO7A LOC518612 MUSK NLGN1 STON1 MYO9A PACSIN1 RIMS4 NOS1 HTR1E DRD5 WASF1 NETO2 LRFN2 NDE1 CACNB2 VAMP1 SHISA9 NRN1 HOMER1

Genes annotated directly: is active in, IEA (91):
ARFGAP1 RPL34 CDH10 EIF5 MLF2 RPS9 ELFN2 RPL27 GPC6 PPFIA4 EIF3F LRIT1 NWD2 PRKAR1B A0AAA9S9T4 EIF5A HNRNPUL2 AKR1A1 VCP OGT GNG13 EIF2S2 SLC2A1 RPS6KA4 EIF3L
RPS21 RPL37 CORO1A ABLIM3 EIF2S3 RPL19 CHRNB2 RPL38 EIF3B CNTN1 GNAT2 ACTC1 RPS28 TDRD5 PPA2 AP2B1 CRELD1 ADORA2B PPP2R1B CHRNA3 BRINP1 CPNE7 CNNM2 EEF1A2 FAM171B
NTN1 RPL22 PGRMC2 CPNE4 AP1G2 CHRNA2 HNRNPLL RPL32 DMTN PDE10A WASF2 RPS25 HNRNPUL1 ACTBL2 GNB2 NUDT3 EEF2 NXPH4 IL1RAP EIF5B RPL13A NUFIP1 PRKAR1A ARPC5L RPL23
CORO1B EIF3D GNB1 CDH6 EIF2S1 SLC6A11 ARPC1A RPL7A PPP2CA GNG3 RPL30 TUBA1A PPFIA3 CAPRIN1 PLXNA1 WDR1

Genes annotated directly: is active in, IEA | located in, IEA (6):
ARPC2, SLC1A1, CYFIP2, LRP4, MPDZ, CBLN1

Genes annotated directly: is active in, IBA (45):
- ACAN (aggrecan)
- ACTB (actin beta)
- ACTG1 (actin gamma 1)
- ACTL8 (actin like 8)
- ADORA3 (adenosine A3 receptor)
- BCAN (brevican)
- C1QA (complement C1q A chain)
- C1QL1 (complement C1q like 1)
- C1QL2 (complement C1q like 2)
- C1QL3 (complement C1q like 3)
- C1QL4 (complement C1q like 4)
- CHRM1 (cholinergic receptor muscarinic 1)
- CHRM2 (cholinergic receptor muscarinic 2)
- CHRM5 (cholinergic receptor muscarinic 5)
- CNTN4 (contactin 4)
- CNTN6 (contactin 6)
- CNTNAP1 (contactin associated protein 1)
- CNTNAP4 (contactin associated protein family member 4)
- DNM1 (dynamin 1)
- EGFLAM (EGF like, fibronectin type III and laminin G domains)
- ELMOD1 (ELMO domain containing 1)
- GIT1 (GIT ArfGAP 1)
- GPC1 (glypican 1)
- GPC2 (glypican 2)
- HAPLN4 (hyaluronan and proteoglycan link protein 4)
- HRH3 (histamine receptor H3)
- HRH4 (histamine receptor H4)
- ITGB1 (integrin subunit beta 1)
- ITGB3 (integrin subunit beta 3)
- LAMA4 (laminin subunit alpha 4)
- LIN7A (lin-7 homolog A, crumbs cell polarity complex component)
- LIN7B (lin-7 homolog B, crumbs cell polarity complex component)
- MAP1A (microtubule associated protein 1A)
- MAP1B (microtubule associated protein 1B)
- MX1 (MX dynamin like GTPase 1)
- MX2 (MX dynamin like GTPase 2)
- NCAN (neurocan)
- PCDH8 (protocadherin 8)
- PLCXD3 (phosphatidylinositol specific phospholipase C X domain containing 3)
- RPH3A (rabphilin 3A)
- RPH3AL (rabphilin 3A like (without C2 domains))
- SNTB1 (syntrophin beta 1)
- SNTB2 (syntrophin beta 2)
- VCAN (versican)
- ZMYND19 (zinc finger MYND-type containing 19)

Genes annotated directly: is active in, IBA | located in, IEA (11):
ADORA1, CBLN3, CYFIP1, DNM2, DTNA, FBXO45, LIN7C, MAP1S, NLGN3, SDK1, SDK2

Genes annotated directly: located in, IEA; ISS (5):
SNCA, CALB2, SYNGR3, ARL8B, SYN1

Genes annotated directly: located in, ISS; IEA (24):
ABR, ADGRL1, C17H22orf39, CAMK2B, CAMK2N1, CAMK2N2, CD53, CDK5, CPLX3, CTNNB1, DAG1, DBNL, FABP5, GAP43, GLRA1, GLRB, GRAP, HCRT, LGI1, MME, PSEN1, RAC1, SEPTIN8, SHARPIN

Genes annotated directly: located in, ISS (4):
ALDH1A1, CHRNB1, RAPGEF2, SLC4A10
